# Quebec platelet disorder

Organism: Rattus norvegicus
Source: Alliance of Genome Resources disease annotations
Evidence codes: IEA electronic annotation

A blood platelet disease characterized by autosomal dominant inheritance of delayed onset bleeding after challenge, moderate to severe bleeding tendencies, frequent ecchymoses, mucocutaneous bleeding, muscle and joint bleeds and platelet alpha-granule degradation that has material basis in heterozygous tandem duplication of the PLAU gene on chromosome 10q22.

Associated genes (1):
- Plau (plasminogen activator, urokinase): implicated via orthology, IEA based on PLAU (Hsa)

Identifier: DOID:0111050
Synonyms: BDPLT5; Bleeding Disorder, Platelet-Type, 5; Factor V Quebec; QPD
Parent terms: is a factor V deficiency; is a blood platelet disease
